GO term: beta-galactoside (CMP) alpha-2,3-sialyltransferase activity
Species: Homo sapiens
Database: Gene Ontology annotations
Description: Catalysis of the reaction: CMP-N-acetylneuraminate + beta-D-galactosyl-(1->3)-N-acetyl-alpha-D-galactosaminyl-R = CMP + alpha-N-acetylneuraminyl-(2->3)-beta-D-galactosyl-(1->3)-N-acetyl-alpha-D-galactosaminyl-R.
Identifier: GO:0003836
Parent terms: is a sialyltransferase activity
Aspect: molecular function
Evidence codes: EXP inferred from experiment; IBA biological aspect of ancestor; IDA direct assay; IEA electronic annotation; ISS sequence or structural similarity; TAS traceable author statement

Genes annotated directly (7):
- ST3GAL4 (ST3 beta-galactoside alpha-2,3-sialyltransferase 4): enables, IDA (part of sialylation; part of oligosaccharide biosynthetic process; has input oligosaccharide) PMID:8288606; IDA (part of glycoprotein biosynthetic process; part of protein sialylation; has input glycoprotein) PMID:8288606; TAS PMID:8557707; TAS; 2 more
- ST3GAL2 (ST3 beta-galactoside alpha-2,3-sialyltransferase 2): enables, IDA PMID:12716912; IDA PMID:25916169; IDA PMID:8920913; IDA (has input oligosaccharide; part of oligosaccharide biosynthetic process; part of sialylation) PMID:9266697; 4 more
- ST3GAL6 (ST3 beta-galactoside alpha-2,3-sialyltransferase 6): enables, TAS
- ST3GAL5 (ST3 beta-galactoside alpha-2,3-sialyltransferase 5): enables, TAS
- C20orf173 (chromosome 20 open reading frame 173): enables, IBA
- ST3GAL3 (ST3 beta-galactoside alpha-2,3-sialyltransferase 3): enables, TAS; IEA
- ST3GAL1 (ST3 beta-galactoside alpha-2,3-sialyltransferase 1): enables, TAS PMID:10504389; IDA PMID:14722111; EXP PMID:31784620; IDA PMID:8027041; 4 more
